Organism: Homo sapiens
Source: miEAA, GO Annotations indirect mature

microRNAs (119):
- hsa-miR-103a-3p
- hsa-miR-106a-5p
- hsa-miR-106b-5p
- hsa-miR-107
- hsa-miR-122-5p
- hsa-miR-1296-3p
- hsa-miR-1304-3p
- hsa-miR-1343-5p
- hsa-miR-143-5p
- hsa-miR-16-5p
- hsa-miR-17-5p
- hsa-miR-181a-5p
- hsa-miR-181b-5p
- hsa-miR-181c-5p
- hsa-miR-181d-5p
- hsa-miR-1827
- hsa-miR-185-3p
- hsa-miR-20a-5p
- hsa-miR-20b-5p
- hsa-miR-215-3p
- hsa-miR-23b-3p
- hsa-miR-24-3p
- hsa-miR-25-3p
- hsa-miR-25-5p
- hsa-miR-26b-5p
- hsa-miR-30a-3p
- hsa-miR-30a-5p
- hsa-miR-30b-5p
- hsa-miR-30c-5p
- hsa-miR-30d-5p
- hsa-miR-30e-3p
- hsa-miR-30e-5p
- hsa-miR-3135b
- hsa-miR-3150a-3p
- hsa-miR-3175
- hsa-miR-3179
- hsa-miR-3190-3p
- hsa-miR-3202
- hsa-miR-335-5p
- hsa-miR-340-3p
- hsa-miR-342-3p
- hsa-miR-3612
- hsa-miR-3652
- hsa-miR-3664-3p
- hsa-miR-3689d
- hsa-miR-3944-5p
- hsa-miR-4252
- hsa-miR-4282
- hsa-miR-4284
- hsa-miR-4430
- hsa-miR-4433a-3p
- hsa-miR-4476
- hsa-miR-4481
- hsa-miR-449b-3p
- hsa-miR-4519
- hsa-miR-4537
- hsa-miR-455-3p
- hsa-miR-4634
- hsa-miR-4695-5p
- hsa-miR-4722-5p
- hsa-miR-4745-5p
- hsa-miR-4760-3p
- hsa-miR-4768-3p
- hsa-miR-4772-3p
- hsa-miR-484
- hsa-miR-485-3p
- hsa-miR-491-5p
- hsa-miR-495-5p
- hsa-miR-500b-3p
- hsa-miR-504-3p
- hsa-miR-510-5p
- hsa-miR-512-5p
- hsa-miR-5186
- hsa-miR-5189-3p
- hsa-miR-519a-3p
- hsa-miR-519b-3p
- hsa-miR-519c-3p
- hsa-miR-519d-3p
- hsa-miR-520d-5p
- hsa-miR-524-5p
- hsa-miR-526b-3p
- hsa-miR-526b-5p
- hsa-miR-539-3p
- hsa-miR-548az-5p
- hsa-miR-548t-5p
- hsa-miR-5580-3p
- hsa-miR-5690
- hsa-miR-5693
- hsa-miR-5698
- hsa-miR-6085
- hsa-miR-6134
- hsa-miR-6499-3p
- hsa-miR-650
- hsa-miR-6516-5p
- hsa-miR-658
- hsa-miR-664a-3p
- hsa-miR-665
- hsa-miR-6763-5p
- hsa-miR-6771-3p
- hsa-miR-6773-3p
- hsa-miR-6808-5p
- hsa-miR-6813-5p
- hsa-miR-6825-5p
- hsa-miR-6827-3p
- hsa-miR-6840-3p
- hsa-miR-6851-5p
- hsa-miR-6871-5p
- hsa-miR-6876-5p
- hsa-miR-6879-3p
- hsa-miR-6890-3p
- hsa-miR-6893-5p
- hsa-miR-7106-5p
- hsa-miR-760
- hsa-miR-8057
- hsa-miR-9-5p
- hsa-miR-93-5p
- hsa-miR-939-5p
- hsa-miR-940
- hsa-miR-941

microRNA set: glycosaminoglycan catabolic process (GO:0006027)
